RAD21 (part 4 of 4)
Homo sapiens, Harmonizome dataset ENCODE Transcription Factor Targets

RAD21 homolog (S. pombe). The protein encoded by this gene is highly similar to the gene product of Schizosaccharomyces pombe rad21, a gene involved in the repair of DNA double-strand breaks, as well as in chromatid cohesion during mitosis. This protein is a nuclear phospho-protein, which becomes hyperphosphorylated in cell cycle M phase. The highly regulated association of this protein with mitotic chromatin specifically at the centromere region suggests its role in sister chromatid cohesion in mitotic cells. [provided by RefSeq, Jul 2008] (NCBI Entrez Gene Database, 5885)

Link: http://www.ncbi.nlm.nih.gov/gene/5885
Set type: transcription factor
Association: target gene-transcription factor associations by binding of transcription factor near transcription start site of gene
Measurement: transcription factor DNA-binding by ChIP-seq

Genes, continued:
MIR4692, MIR4695, MIR4696, MIR4697, MIR4698, MIR4707, MIR4708, MIR4709, MIR4711, MIR4712, MIR4715, MIR4716, MIR4718, MIR4724, MIR4727, MIR4729, MIR4733, MIR4734, MIR4738, MIR4739, MIR4740, MIR4741, MIR4743, MIR4744, MIR4745,
MIR4754, MIR4756, MIR4757, MIR4761, MIR4765, MIR4767, MIR4777, MIR4779, MIR4781, MIR4782, MIR4783, MIR4784, MIR4785, MIR4787, MIR4792, MIR4794, MIR4797, MIR4799, MIR4801, MIR4803, MIR484, MIR485, MIR492, MIR496, MIR497,
MIR497HG, MIR498, MIR499A, MIR499B, MIR501, MIR503, MIR5100, MIR518C, MIR520C, MIR520E, MIR521-1, MIR526A1, MIR541, MIR542, MIR548A2, MIR548AD, MIR548AL, MIR548F3, MIR548Q, MIR548W, MIR554, MIR561, MIR564, MIR567, MIR570,
MIR577, MIR578, MIR583, MIR589, MIR591, MIR592, MIR596, MIR600, MIR601, MIR602, MIR605, MIR610, MIR614, MIR615, MIR618, MIR620, MIR623, MIR629, MIR630, MIR636, MIR638, MIR639, MIR641, MIR646HG, MIR654,
MIR659, MIR661, MIR663A, MIR663B, MIR668, MIR670, MIR675, MIR7-2, MIR7-3, MIR7-3HG, MIR708, MIR718, MIR759, MIR760, MIR762, MIR766, MIR769, MIR770, MIR9-1, MIR9-1HG, MIR9-2, MIR9-2HG, MIR922, MIR92A1, MIR92B,
MIR93, MIR935, MIR936, MIR937, MIR940, MIR942, MIR96, MIR99B, MIRLET7BHG, MIRLET7C, MIRLET7E, MIRLET7I, MIS18A, MIS18BP1, MISO1, MISP, MITD1, MITF, MIX23, MIXL1, MKKS, MKLN1, MKNK1, MKNK2, MKRN1,
MKRN2, MKRN3, MKS1, MKX, MLEC, MLF2, MLH1, MLH3, MLKL, MLLT1, MLLT10, MLLT10P1, MLLT11, MLLT3, MLLT6, MLNR, MLPH, MLST8, MLX, MLXIP, MLXIPL, MLYCD, MMAA, MMACHC, MMADHC,
MMD, MMD2, MME, MMEL1, MMGT1, MMP10, MMP11, MMP14, MMP15, MMP16, MMP17, MMP19, MMP2, MMP21, MMP24, MMP27, MMP28, MMRN2, MMS19, MMS22L, MN1, MNAT1, MND1, MNS1, MNT,
MNX1, MOAP1, MOB1A, MOB1B, MOB2, MOB3A, MOB3B, MOB3C, MOB4, MOCOS, MOCS1, MOCS2, MOCS3, MOGAT1, MOGAT2, MOGAT3, MOGS, MOK, MON1A, MON1B, MON2, MORC1, MORC2, MORC2-AS1, MORC3,
MORC4, MORF4L1, MORF4L2, MORN1, MORN2, MORN3, MORN5, MOSMO, MOSPD1, MOSPD2, MOSPD3, MOV10, MOXD1, MOXD2P, MPC1, MPC2, MPDU1, MPEG1, MPG, MPHOSPH10, MPHOSPH6, MPHOSPH8, MPI, MPL, MPLKIP,
MPND, MPP1, MPP2, MPP3, MPP4, MPPE1, MPPED1, MPPED2, MPRIP, MPV17, MPV17L, MPV17L2, MPZL1, MPZL2, MPZL3, MRAP2, MRAS, MRC2, MREG, MRFAP1, MRFAP1L1, MRGBP, MRGPRE, MRGPRF, MRGPRG,
MRGPRG-AS1, MRGPRX1, MRGPRX2, MRGPRX4, MRI1, MRM1, MRM2, MRNIP, MROH1, MROH6, MROH8, MRPL1, MRPL10, MRPL11, MRPL12, MRPL13, MRPL14, MRPL15, MRPL16, MRPL17, MRPL18, MRPL2, MRPL20, MRPL21, MRPL23,
MRPL23-AS1, MRPL24, MRPL28, MRPL3, MRPL30, MRPL33, MRPL34, MRPL35, MRPL36, MRPL37, MRPL38, MRPL39, MRPL4, MRPL40, MRPL41, MRPL42, MRPL42P5, MRPL43, MRPL44, MRPL45, MRPL46, MRPL48, MRPL49, MRPL50, MRPL51,
MRPL52, MRPL53, MRPL54, MRPL57, MRPL58, MRPL9, MRPS10, MRPS11, MRPS12, MRPS14, MRPS16, MRPS17, MRPS18A, MRPS18B, MRPS18C, MRPS2, MRPS21, MRPS23, MRPS24, MRPS25, MRPS26, MRPS27, MRPS28, MRPS30, MRPS31,
MRPS33, MRPS34, MRPS35, MRPS5, MRPS6, MRPS7, MRPS9, MRRF, MRS2, MRTFA, MRTFB, MRTO4, MS4A1, MS4A10, MS4A15, MS4A6E, MS4A7, MS4A8, MSANTD1, MSANTD3, MSANTD3-TMEFF1, MSANTD4, MSC, MSH2, MSH3,
MSH4, MSH5, MSH6, MSI1, MSI2, MSL1, MSL2, MSL3, MSL3B, MSLN, MSMO1, MSN, MSRA, MSRB1, MSRB2, MSRB3, MST1, MST1P2, MST1R, MSTO2P, MSX1, MSX2, MSX2P1, MT1DP, MT1E,
MT1F, MT1IP, MT1X, MT2A, MT3, MTA1, MTA2, MTA3, MTAP, MTARC1, MTARC2, MTBP, MTCH1, MTCH2, MTCL1, MTCP1, MTDH, MTERF1, MTERF2, MTERF3, MTERF4, MTF1, MTF2, MTFMT, MTFP1,
MTFR1, MTFR1L, MTFR2, MTG1, MTG2, MTHFD1, MTHFD1L, MTHFD2, MTHFD2L, MTHFR, MTHFS, MTIF2, MTIF3, MTM1, MTMR10, MTMR11, MTMR12, MTMR14, MTMR2, MTMR3, MTMR4, MTMR6, MTMR7, MTMR8, MTMR9,
MTMR9LP, MTNAP1, MTNR1A, MTNR1B, MTO1, MTOR, MTPN, MTR, MTRES1, MTRF1, MTRF1L, MTRFR, MTSS1, MTSS2, MTTP, MTUS1, MTX1, MTX2, MTX3, MUC1, MUC12, MUC2, MUC5B, MUCL1, MUCL3,
MUM1, MUS81, MUTYH, MVB12A, MVB12B, MVD, MVP, MX1, MX2, MXD1, MXD3, MXD4, MXI1, MXRA5, MXRA7, MXRA8, MYADM, MYB, MYBBP1A, MYBL1, MYBL2, MYBPH, MYBPHL, MYC, MYCBP,
MYCBP2, MYCBPAP, MYCL, MYCN, MYCNOS, MYD88, MYDGF, MYEF2, MYEOV, MYG1, MYH10, MYH11, MYH14, MYH16, MYH2, MYH4, MYH7, MYH7B, MYH9, MYL10, MYL12A, MYL12B, MYL3, MYL6, MYL6B,
MYL9, MYLIP, MYLK, MYLK-AS1, MYLK3, MYLK4, MYNN, MYO10, MYO15B, MYO18A, MYO18B, MYO19, MYO1B, MYO1C, MYO1D, MYO1E, MYO1F, MYO1G, MYO1H, MYO3A, MYO3B, MYO5A, MYO5B, MYO5C, MYO6,
MYO7A, MYO9A, MYO9B, MYOCD, MYOD1, MYOF, MYOG, MYOM3, MYORG, MYOZ1, MYOZ2, MYOZ3, MYPN, MYPOP, MYRF, MYRIP, MYSM1, MYT1L, MYZAP, MZB1, MZF1, MZT2A, MZT2B, N4BP1, N4BP2,
N4BP2L1, N4BP2L2, N4BP3, NAA10, NAA15, NAA16, NAA20, NAA35, NAA38, NAA40, NAA50, NAA60, NAA80, NAAA, NAALAD2, NAALADL1, NAB1, NAB2, NABP1, NABP2, NACA, NACA4P, NACAD, NACC1, NACC2,
NADK, NADK2, NADSYN1, NAE1, NAF1, NAGA, NAGK, NAGLU, NAGPA, NAGS, NAIF1, NALCN, NALF1, NALF2, NAMPT, NANOG, NANOS1, NANOS2, NANP, NANS, NAP1L1, NAP1L3, NAP1L6P, NAPA, NAPB,
NAPEPLD, NAPG, NAPRT, NAPSA, NARF, NARS1, NASP, NAT10, NAT14, NAT2, NAT8, NAT9, NATD1, NAV1, NAXD, NBAS, NBEA, NBEAL1, NBEAL2, NBL1, NBN, NBPF1, NBPF10, NBPF15, NBPF3,
NBPF7P, NBPF9, NBR1, NBR2, NCALD, NCAM1, NCAM2, NCAPD2, NCAPD3, NCAPG, NCAPG2, NCAPH, NCAPH2, NCBP1, NCBP2, NCBP3, NCCRP1, NCDN, NCEH1, NCF1, NCF2, NCF4, NCK1, NCK2, NCKAP1,
NCKAP1L, NCKAP5, NCKAP5L, NCKIPSD, NCMAP, NCOA1, NCOA2, NCOA3, NCOA4, NCOA5, NCOA6, NCOA7, NCOR1, NCOR2, NCR2, NCR3LG1, NCS1, NCSTN, NDC1, NDC80, NDE1, NDEL1, NDFIP1, NDFIP2, NDNF,
NDOR1, NDRG1, NDRG2, NDRG3, NDRG4, NDST1, NDST2, NDST3, NDST4, NDUFA10, NDUFA11, NDUFA12, NDUFA13, NDUFA2, NDUFA3, NDUFA5, NDUFA6, NDUFA7, NDUFA8, NDUFAB1, NDUFAF1, NDUFAF2, NDUFAF3, NDUFAF4, NDUFAF6,
NDUFAF7, NDUFB10, NDUFB11, NDUFB2, NDUFB3, NDUFB4, NDUFB6, NDUFB7, NDUFB9, NDUFC1, NDUFC2, NDUFC2-KCTD14, NDUFS2, NDUFS3, NDUFS4, NDUFS5, NDUFS6, NDUFS7, NDUFS8, NDUFV1, NDUFV2, NDUFV3, NEAT1, NEBL, NECAB1,
NECAB2, NECAB3, NECAP1, NECAP2, NEDD4, NEDD4L, NEDD8, NEDD8-MDP1, NEDD9, NEFH, NEFL, NEFM, NEGR1, NEIL1, NEIL2, NEK1, NEK3, NEK4, NEK5, NEK6, NEK7, NEK8, NEK9, NELFA, NELFB,
NELFCD, NELFE, NEMF, NENF, NEO1, NES, NET1, NETO1, NETO2, NEU1, NEU2, NEU3, NEU4, NEURL1, NEURL1B, NEURL2, NEURL3, NEURL4, NEUROD1, NEUROD4, NEUROG1, NEUROG2, NEUROG3, NEXMIF, NEXN,
NF1, NF2, NFAM1, NFASC, NFAT5, NFATC1, NFATC2, NFATC3, NFATC4, NFE2, NFE2L1, NFE2L2, NFE2L3, NFIA, NFIB, NFIC, NFIL3, NFIX, NFKB1, NFKB2, NFKBIA, NFKBIB, NFKBID, NFKBIE, NFKBIL1,
NFKBIZ, NFRKB, NFS1, NFU1, NFX1, NFXL1, NFYA, NFYB, NFYC, NGB, NGDN, NGEF, NGF, NGFR, NGLY1, NHEJ1, NHERF4, NHLH2, NHLRC1, NHLRC2, NHLRC3, NHLRC4, NHP2, NHS, NHSL1,
NHSL1-AS1, NHSL2, NHSL3, NIBAN1, NIBAN2, NIBAN3, NICN1, NICOL1, NID1, NID2, NIF3L1, NIFK, NIM1K, NIN, NINJ1, NINJ2, NINL, NIP7, NIPA1, NIPA2, NIPAL1, NIPAL2, NIPAL3, NIPBL, NIPSNAP1,
NIPSNAP2, NIPSNAP3A, NIPSNAP3B, NIT1, NIT2, NKAIN2, NKAIN3, NKAIN4, NKAP, NKAPP1, NKD1, NKD2, NKG7, NKIRAS1, NKIRAS2, NKPD1, NKRF, NKTR, NKX1-2, NKX2-1, NKX2-4, NKX2-5, NKX2-6, NKX3-1, NKX3-2,
NKX6-1, NLE1, NLGN1, NLGN2, NLGN3, NLGN4X, NLGN4Y, NLK, NLN, NLRC4, NLRC5, NLRP1, NLRP14, NLRP8, NLRX1, NMB, NMBR, NME1, NME1-NME2, NME2, NME3, NME4, NME5, NME6, NME8,
NME9, NMI, NMNAT1, NMNAT2, NMNAT3, NMRAL1, NMRAL2P, NMRK1, NMRK2, NMT2, NMU, NMUR1, NNAT, NNMT, NNT, NOA1, NOB1, NOC2L, NOC3L, NOC4L, NOCT, NOD1, NOD2, NOG, NOL10,
NOL11, NOL12, NOL3, NOL4, NOL4L, NOL6, NOL7, NOL8, NOL9, NOLC1, NOM1, NOMO1, NONO, NOP10, NOP14, NOP14-AS1, NOP16, NOP53, NOP56, NOP9, NOPCHAP1, NOS1, NOS1AP, NOS3, NOSIP,
NOTCH1, NOTCH2, NOTCH2NLA, NOTCH3, NOTUM, NOVA1, NOVA2, NOXA1, NOXO1, NPAP1, NPAS1, NPAS2, NPAS3, NPAS4, NPAT, NPB, NPBWR1, NPC1, NPC1L1, NPC2, NPDC1, NPEPL1, NPEPPS, NPFF, NPFFR1,
NPFFR2, NPHP1, NPHP3, NPHP3-ACAD11, NPHP3-AS1, NPHP4, NPHS1, NPHS2, NPL, NPLOC4, NPM2, NPM3, NPNT, NPPA, NPPA-AS1, NPPB, NPPC, NPR1, NPR2, NPR3, NPRL2, NPRL3, NPTN, NPTX1, NPTX2,
NPTXR, NPW, NPY, NPY1R, NPY2R, NPY4R, NPY5R, NPY6RP, NQO1, NQO2, NR0B1, NR0B2, NR1D1, NR1D2, NR1H3, NR1H4, NR1H5P, NR1I2, NR2C1, NR2C2, NR2C2AP, NR2E1, NR2F1, NR2F2, NR2F6,
NR3C1, NR3C2, NR4A1, NR4A2, NR4A3, NR5A1, NR6A1, NRADDP, NRARP, NRAS, NRBF2, NRBP1, NRBP2, NRCAM, NRDC, NREP, NRF1, NRG1, NRG2, NRG3, NRG4, NRGN, NRIP1, NRIP2, NRIP3,
NRK, NRM, NRN1, NRN1L, NRON, NRP1, NRP2, NRROS, NRSN2, NRTN, NRXN1, NRXN2, NSA2, NSD1, NSDHL, NSFL1C, NSG1, NSG2, NSL1, NSMAF, NSMCE1, NSMCE2, NSMCE3, NSMCE4A, NSMF,
NSUN2, NSUN3, NSUN4, NSUN5, NSUN6, NSUN7, NT5C, NT5C1A, NT5C2, NT5C3A, NT5C3B, NT5DC1, NT5DC2, NT5DC3, NT5E, NT5M, NTAN1, NTF3, NTF4, NTHL1, NTMT1, NTMT2, NTN4, NTN5, NTNG1,
NTNG2, NTPCR, NTRK1, NTRK2, NTRK3, NTS, NTSR1, NTSR2, NUAK1, NUAK2, NUB1, NUBP2, NUBPL, NUCB1, NUCB2, NUCKS1, NUDC, NUDCD1, NUDCD3, NUDT1, NUDT11, NUDT15, NUDT16, NUDT16L1, NUDT16L2P,
NUDT17, NUDT18, NUDT19, NUDT2, NUDT21, NUDT22, NUDT3, NUDT4, NUDT4B, NUDT5, NUDT6, NUDT7, NUDT8, NUDT9, NUF2, NUFIP1, NUFIP2, NUGGC, NUMA1, NUMB, NUMBL, NUP107, NUP133, NUP153, NUP155,
NUP160, NUP188, NUP205, NUP210, NUP210L, NUP210P1, NUP214, NUP35, NUP37, NUP42, NUP43, NUP50, NUP54, NUP62, NUP62CL, NUP85, NUP88, NUP93, NUP98, NUPR1, NUS1, NUSAP1, NUTF2, NVL, NWD1,
NWD2, NXF1, NXN, NXNL2, NXPE3, NXPE4, NXPH1, NXPH3, NXT1, NXT2, NYAP1, NYAP2, NYNRIN, OAF, OARD1, OAS1, OAS3, OAT, OAZ1, OAZ2, OAZ3, OBSL1, OC90, OCA2, OCEL1,
OCIAD1, OCIAD2, OCLN, OCM, OCRL, OCSTAMP, ODAD1, ODAD2, ODAD3, ODAM, ODAPH, ODC1, ODF2, ODF2L, ODR4, OFD1, OGA, OGDH, OGDHL, OGFOD1, OGFOD2, OGFOD3, OGFR, OGFRL1, OGG1,
OGT, OIP5, OIP5-AS1, OLA1, OLFM2, OLFM3, OLFM4, OLFML2A, OLFML2B, OLFML3, OLIG2, OLIG3, OLMALINC, OLR1, OMA1, OMP, ONECUT1, ONECUT2, ONECUT3, OPA1, OPCML, OPHN1, OPLAH, OPN3, OPN5,
OPRD1, OPRK1, OPRM1, OPTN, OR10AD1, OR10G3, OR10K2, OR10T2, OR11G2, OR11H4, OR11H6, OR12D2, OR12D3, OR13H1, OR13J1, OR1E1, OR1E2, OR1M1, OR2A14, OR2A2, OR2A25, OR2AE1, OR2AG1, OR2AG2, OR2B11,
OR2C1, OR2C3, OR2D2, OR2F1, OR2F2, OR2H2, OR2L13, OR2T1, OR3A1, OR3A4P, OR4B1, OR4D1, OR4K15, OR4K2, OR4N4, OR4N5, OR4S1, OR51B5, OR51E2, OR51I2, OR51M1, OR51Q1, OR51S1, OR52B2, OR52N4,
OR56A5, OR56B4, OR6P1, OR6S1, OR7E91P, OR7G1, OR8B8, ORAI1, ORAI3, ORC1, ORC2, ORC3, ORC4, ORC6, ORM2, ORMDL1, ORMDL2, ORMDL3, OS9, OSBP, OSBP2, OSBPL10, OSBPL11, OSBPL1A, OSBPL2,
OSBPL3, OSBPL5, OSBPL6, OSBPL7, OSBPL8, OSBPL9, OSCAR, OSCP1, OSER1, OSGEP, OSGEPL1, OSGIN1, OSGIN2, OSMR, OSR1, OSR2, OST4, OSTCP1, OSTF1, OSTM1, OTOF, OTOL1, OTOP2, OTOP3, OTOR,
OTOS, OTP, OTUB1, OTUD1, OTUD3, OTUD4, OTUD5, OTUD6B, OTUD7B, OTULIN, OTULINL, OTX1, OTX2, OTX2-AS1, OVCA2, OVOL2, OXA1L, OXCT1, OXER1, OXLD1, OXNAD1, OXR1, OXSM, OXSR1, OXT,
OXTR, P2RX1, P2RX4, P2RX5, P2RX5-TAX1BP3, P2RX6, P2RX7, P2RY1, P2RY11, P2RY12, P2RY13, P2RY2, P2RY6, P2RY8, P3H1, P3H2, P3H3, P3H4, P4HA1, P4HA2, P4HA3, P4HB, P4HTM, PA2G4, PA2G4P4,
PAAF1, PABIR1, PABIR3, PABPC1, PABPC1L, PABPC4, PABPC4L, PABPC5, PABPN1, PACRG, PACS1, PACS2, PACSIN1, PACSIN2, PACSIN3, PADI2, PADI3, PADI6, PAF1, PAFAH1B1, PAFAH1B2, PAFAH1B3, PAFAH2, PAG1, PAGE1,
PAGE4, PAGR1, PAH, PAICS, PAIP1, PAIP2, PAIP2B, PAK1, PAK1IP1, PAK2, PAK4, PAK5, PAK6, PAK6-AS1, PALB2, PALD1, PALM, PALM2AKAP2, PALM3, PALMD, PALS1, PALS2, PAM, PAM16, PAMR1,
PAN2, PAN3, PAN3-AS1, PANK1, PANK2, PANK3, PANK4, PANX1, PANX2, PAPOLA, PAPPA, PAPSS1, PAPSS2, PAQR3, PAQR4, PAQR5, PAQR6, PAQR8, PAQR9, PARD3, PARD3B, PARD6A, PARD6B, PARD6G, PARK7,
PARL, PARM1, PARN, PARP1, PARP10, PARP11, PARP12, PARP14, PARP15, PARP16, PARP2, PARP3, PARP4, PARP6, PARP8, PARP9, PARPBP, PART1, PARVA, PASK, PATJ, PATL1, PATZ1, PAWR, PAX2,
PAX3, PAX5, PAX6, PAX6-AS1, PAX8, PAX9, PAXBP1, PAXBP1-AS1, PAXIP1, PAXX, PBLD, PBRM1, PBX1, PBX2, PBX3, PBX4, PBXIP1, PC, PCARE, PCBD1, PCBD2, PCBP1, PCBP1-AS1, PCBP2, PCBP3,
PCCA, PCCB, PCDH1, PCDH10, PCDH12, PCDH15, PCDH17, PCDH18, PCDH20, PCDH7, PCDH8, PCDH9, PCDHA1, PCDHA10, PCDHA11, PCDHA12, PCDHA13, PCDHA2, PCDHA3, PCDHA4, PCDHA5, PCDHA6, PCDHA7, PCDHA8, PCDHA9,
PCDHAC1, PCDHAC2, PCDHB10, PCDHB11, PCDHB12, PCDHB13, PCDHB14, PCDHB15, PCDHB16, PCDHB17P, PCDHB18P, PCDHB19P, PCDHB2, PCDHB3, PCDHB4, PCDHB5, PCDHB6, PCDHB7, PCDHB8, PCDHB9, PCDHGA1, PCDHGA10, PCDHGA11, PCDHGA12, PCDHGA2,
PCDHGA3, PCDHGA4, PCDHGA5, PCDHGA6, PCDHGA7, PCDHGA8, PCDHGA9, PCDHGB1, PCDHGB2, PCDHGB3, PCDHGB4, PCDHGB5, PCDHGB6, PCDHGB7, PCDHGB8P, PCDHGC3, PCED1A, PCED1B, PCF11, PCGEM1, PCGF1, PCGF2, PCGF3, PCGF5, PCID2,
PCIF1, PCK1, PCK2, PCLAF, PCLO, PCM1, PCMTD1, PCMTD2, PCNA, PCNA-AS1, PCNAP1, PCNP, PCNT, PCNX1, PCNX2, PCNX3, PCNX4, PCOLCE, PCOLCE2, PCOTH, PCP4, PCSK1, PCSK1N, PCSK2, PCSK4,
PCSK5, PCSK6, PCSK7, PCSK9, PCTP, PCYOX1, PCYT1A, PCYT1B, PCYT2, PDAP1, PDCD1, PDCD10, PDCD11, PDCD1LG2, PDCD2, PDCD2L, PDCD4, PDCD6, PDCD6IP, PDCD7, PDCL2, PDCL3, PDE10A, PDE11A, PDE12,
PDE1C, PDE3A, PDE3B, PDE4A, PDE4B, PDE4D, PDE4DIP, PDE5A, PDE6B, PDE6C, PDE6D, PDE7A, PDE7B, PDE8A, PDE8B, PDE9A, PDF, PDGFA, PDGFB, PDGFC, PDGFD, PDGFRA, PDGFRB, PDGFRL, PDHA2,
PDHB, PDHX, PDIA2, PDIA3, PDIA4, PDIA5, PDIA6, PDIK1L, PDK1, PDK2, PDK3, PDK4, PDLIM1, PDLIM2, PDLIM3, PDLIM4, PDLIM5, PDLIM7, PDP1, PDP2, PDPK1, PDRG1, PDS5A, PDS5B, PDSS2,
PDX1, PDXDC1, PDXDC2P-NPIPB14P, PDXK, PDXP, PDYN, PDZD11, PDZD2, PDZD4, PDZD7, PDZD8, PDZD9, PDZK1, PDZRN3, PDZRN4, PEAK1, PEAK3, PEAR1, PEBP1, PECR, PEG10, PEG3, PELI1, PELI2, PELI3,
PELO, PELP1, PEMT, PENK, PEPD, PER1, PER2, PER3, PERP, PES1, PET117, PEX1, PEX10, PEX11A, PEX11B, PEX11G, PEX12, PEX13, PEX2, PEX26, PEX3, PEX39, PEX5, PEX5L, PEX6,
PEX7, PF4V1, PFAS, PFDN1, PFDN2, PFDN4, PFDN5, PFKFB1, PFKFB2, PFKFB3, PFKFB4, PFKL, PFKM, PFKP, PFN1, PFN2, PFN3, PFN4, PGA5, PGAM1, PGAM5, PGAP1, PGAP2, PGAP3, PGBD1,
PGBD2, PGC, PGCKA1, PGD, PGF, PGGHG, PGK1, PGLS, PGLYRP2, PGLYRP4, PGM1, PGM2, PGM2L1, PGM3, PGP, PGPEP1, PGPEP1L, PGR, PGRMC2, PGS1, PHACTR3, PHACTR4, PHAF1, PHAX, PHB1,
PHB2, PHC1, PHC2, PHC3, PHETA1, PHETA2, PHF1, PHF10, PHF11, PHF12, PHF13, PHF14, PHF19, PHF2, PHF20, PHF21A, PHF21B, PHF23, PHF24, PHF7, PHF8, PHGDH, PHIP, PHKA1, PHKA2,
PHKB, PHKG1, PHLDA1, PHLDA2, PHLDA3, PHLDB1, PHLDB2, PHLDB3, PHLPP1, PHLPP2, PHOSPHO1, PHOSPHO2, PHOSPHO2-KLHL23, PHOX2A, PHPT1, PHRF1, PHTF1, PHTF2, PHYH, PHYHD1, PHYHIP, PHYHIPL, PHYKPL, PI15, PI16,
PI3, PI4K2A, PI4K2B, PI4KA, PI4KB, PIAS1, PIAS2, PIAS3, PIAS4, PICALM, PICSAR, PID1, PIDD1, PIERCE1, PIERCE2, PIEZO1, PIEZO2, PIF1, PIGB, PIGC, PIGF, PIGG, PIGH, PIGK, PIGL,
PIGM, PIGN, PIGO, PIGP, PIGQ, PIGT, PIGU, PIGV, PIGW, PIGX, PIGY, PIGZ, PIH1D1, PIK3AP1, PIK3C2B, PIK3CA, PIK3CB, PIK3CD, PIK3IP1, PIK3R1, PIK3R2, PIK3R3, PIK3R5, PIK3R6, PIKFYVE,
PILRA, PIM1, PIM2, PIM3, PIMREG, PIN1, PINK1, PINLYP, PINX1, PIP4K2A, PIP4K2B, PIP4K2C, PIP5K1A, PIP5K1B, PIP5K1C, PIP5KL1, PIPOX, PIR, PISD, PITHD1, PITPNA, PITPNB, PITPNC1, PITPNM1, PITPNM2,
PITPNM3, PITX1, PITX2, PITX3, PIWIL1, PIWIL2, PIWIL3, PJA1, PJA2, PJVK, PKD1, PKD1L1-AS1, PKD1L2, PKD2, PKD2L2, PKDCC, PKDREJ, PKHD1, PKHD1L1, PKIA, PKIB, PKIG, PKLR, PKM, PKMYT1,
PKN1, PKN2, PKN3, PKNOX1, PKNOX2, PKP2, PKP3, PKP4, PLA1A, PLA2G12A, PLA2G12B, PLA2G15, PLA2G1B, PLA2G2E, PLA2G3, PLA2G4A, PLA2G4B, PLA2G4D, PLA2G4E, PLA2G4F, PLA2G6, PLA2G7, PLA2R1, PLAA, PLAAT1,
PLAAT2, PLAAT3, PLAAT5, PLAC8L1, PLAC9, PLAG1, PLAGL1, PLAGL2, PLAT, PLAU, PLAUR, PLBD1, PLBD2, PLCB1, PLCB2, PLCB3, PLCB4, PLCD1, PLCD3, PLCD4, PLCE1, PLCG1, PLCG2, PLCH2, PLCL1,
PLCL2, PLCXD1, PLCXD2, PLCXD3, PLD1, PLD2, PLD3, PLD4, PLD5, PLD6, PLEC, PLEK2, PLEKHA1, PLEKHA2, PLEKHA3, PLEKHA4, PLEKHA5, PLEKHA6, PLEKHA7, PLEKHA8, PLEKHA8P1, PLEKHB1, PLEKHB2, PLEKHF1, PLEKHF2,
PLEKHG1, PLEKHG2, PLEKHG3, PLEKHG4, PLEKHG4B, PLEKHG5, PLEKHG6, PLEKHG7, PLEKHH1, PLEKHH2, PLEKHH3, PLEKHJ1, PLEKHM2, PLEKHM3, PLEKHN1, PLEKHO1, PLEKHO2, PLGLA, PLGRKT, PLIN2, PLIN3, PLIN4, PLK1, PLK2, PLK3,
PLK4, PLK5, PLLP, PLOD1, PLOD2, PLOD3, PLP2, PLPBP, PLPP1, PLPP2, PLPP3, PLPP4, PLPP5, PLPP6, PLPP7, PLPPR1, PLPPR2, PLPPR4, PLPPR5, PLRG1, PLS1, PLS3, PLSCR1, PLSCR3, PLSCR4,
PLSCR5, PLTP, PLVAP, PLXDC1, PLXDC2, PLXNA1, PLXNA2, PLXNA4, PLXNB2, PLXNB3, PLXNC1, PLXND1, PM20D2, PMAIP1, PMEL, PMEPA1, PMFBP1, PML, PMM1, PMM2, PMP22, PMPCA, PMPCB, PMS1, PMS2,
PMS2P3, PMS2P4, PMS2P5, PMVK, PNISR, PNKD, PNMA1, PNMA2, PNMA8A, PNMA8B, PNMT, PNN, PNO1, PNOC, PNP, PNPLA2, PNPLA3, PNPLA4, PNPLA5, PNPLA6, PNPLA7, PNPLA8, PNRC1, PNRC2, POC1A,
POC1B, POC1B-GALNT4, POC5, PODN, PODNL1, PODXL, POFUT1, POFUT2, POFUT3, POFUT4, POGK, POGLUT1, POGLUT2, POGLUT3, POGZ, POLA1, POLA2, POLB, POLD1, POLD2, POLD3, POLD4, POLDIP2, POLDIP3, POLE,
POLE2, POLE3, POLE4, POLG, POLG2, POLH, POLI, POLK, POLM, POLQ, POLR1A, POLR1B, POLR1C, POLR1D, POLR1E, POLR1G, POLR2A, POLR2B, POLR2C, POLR2D, POLR2E, POLR2F, POLR2G, POLR2H, POLR2I,
POLR2J, POLR2J2, POLR2J3, POLR2J4, POLR2M, POLR3A, POLR3B, POLR3C, POLR3D, POLR3E, POLR3F, POLR3G, POLR3GL, POLR3H, POLR3K, POLRMT, POM121, POM121L2, POMC, POMGNT2, POMK, POMP, POMT1, POMT2, PON2,
PON3, POP1, POP4, POP5, POP7, POPDC1, POPDC1-AS1, POPDC2, POPDC3, POR, POT1, POTEF, POTEKP, POU2AF1, POU2AF3, POU2F1, POU2F2, POU2F3, POU3F1, POU3F2, POU3F3, POU4F1, POU4F2, POU4F3, POU5F2,
POU6F1, POU6F2, PP12613, PP14571, PPA1, PPA2, PPAN, PPARD, PPARG, PPARGC1A, PPARGC1B, PPAT, PPBPP2, PPCDC, PPCS, PPDPF, PPEF2, PPFIA1, PPFIA2, PPFIA3, PPFIA4, PPFIBP1, PPFIBP2, PPHLN1, PPIA,
PPIB, PPIC, PPID, PPIF, PPIG, PPIH, PPIL1, PPIL2, PPIL3, PPIL4, PPIL6, PPIP5K1, PPIP5K2, PPL, PPM1A, PPM1B, PPM1D, PPM1E, PPM1F, PPM1G, PPM1H, PPM1J, PPM1K, PPM1L, PPM1M,
PPM1N, PPME1, PPOX, PPP1CA, PPP1CB, PPP1CC, PPP1R10, PPP1R12A, PPP1R12B, PPP1R12C, PPP1R13B, PPP1R13L, PPP1R14A, PPP1R14B, PPP1R14C, PPP1R14D, PPP1R15A, PPP1R15B, PPP1R16A, PPP1R16B, PPP1R18, PPP1R2, PPP1R21, PPP1R26, PPP1R27,
PPP1R36, PPP1R37, PPP1R3A, PPP1R3B, PPP1R3C, PPP1R3D, PPP1R3E, PPP1R3F, PPP1R3G, PPP1R42, PPP1R7, PPP1R8, PPP1R9A, PPP1R9B, PPP2CA, PPP2CB, PPP2R1A, PPP2R1B, PPP2R2A, PPP2R2D, PPP2R3A, PPP2R3B, PPP2R3C, PPP2R5A, PPP2R5B,
PPP2R5D, PPP2R5E, PPP3CA, PPP3CA-DT, PPP3CB, PPP3CC, PPP3R1, PPP3R2, PPP4C, PPP4R1, PPP4R1L, PPP4R2, PPP5C, PPP6C, PPP6R1, PPP6R2, PPP6R3, PPRC1, PPT1, PPT2, PPTC7, PPWD1, PPY, PPY2P, PQBP1,
PRAC1, PRAC2, PRADC1, PRAF2, PRAME, PRAMEF12, PRAP1, PRC1, PRCC, PRCD, PRCP, PRDM1, PRDM10, PRDM10-DT, PRDM13, PRDM14, PRDM15, PRDM16, PRDM4, PRDM5, PRDM6, PRDM8, PRDM9, PRDX1, PRDX2,
PRDX3, PRDX4, PRDX5, PRDX6, PREB, PRECSIT, PRELID1, PRELID2, PRELP, PREP, PREPL, PREX1, PREX2, PRG3, PRG4, PRH1-PRR4, PRICKLE1, PRICKLE2, PRICKLE3, PRICKLE4, PRIM1, PRIM2, PRIMA1, PRIMPOL, PRKAA1,
PRKAA2, PRKAB1, PRKAB2, PRKACA, PRKACB, PRKACG, PRKAG1, PRKAG2, PRKAG3, PRKAR1A, PRKAR1B, PRKAR2A, PRKAR2B, PRKCA, PRKCB, PRKCD, PRKCE, PRKCG, PRKCH, PRKCI, PRKCQ, PRKCSH, PRKCZ, PRKD1, PRKD2,
PRKG1, PRKN, PRKRA, PRKRIP1, PRKX, PRKY, PRL, PRLHR, PRLR, PRM1, PRMT1, PRMT2, PRMT2IP, PRMT3, PRMT5, PRMT6, PRMT7, PRMT8, PRMT9, PRND, PRNP, PRNT, PROB1, PROC, PROCA1,
PROCR, PRODH, PRODH2, PROKR1, PROKR2, PROM1, PROM2, PROP1, PRORP, PRORSD1P, PROS1, PROSER1, PROSER2, PROSER3, PROX1, PROZ, PRP4K, PRPF18, PRPF19, PRPF3, PRPF38A, PRPF38B, PRPF39, PRPF4, PRPF40A,
PRPF40B, PRPF6, PRPF8, PRPH, PRPS1, PRPSAP1, PRPSAP2, PRR12, PRR13, PRR14, PRR14L, PRR15, PRR16, PRR18, PRR19, PRR20A, PRR20B, PRR20C, PRR20E, PRR23A, PRR23B, PRR23C, PRR34, PRR35, PRR5,
PRR5-ARHGAP8, PRR5L, PRR7, PRRC2A, PRRC2C, PRRG1, PRRG2, PRRG4, PRRT1, PRRT2, PRRT3, PRRT4, PRRX1, PRSS12, PRSS21, PRSS22, PRSS23, PRSS27, PRSS3, PRSS30P, PRSS33, PRSS35, PRSS36, PRSS38, PRSS41,
PRSS43P, PRSS46P, PRSS48, PRSS50, PRSS56, PRSS57, PRSS8, PRTFDC1, PRTG, PRUNE1, PRUNE2, PRX, PRXL2A, PRXL2B, PRXL2C, PSAP, PSAPL1, PSAT1, PSCA, PSD, PSD3, PSMA3-AS1, PSME3IP1, PTPA, PUDP,
PUM3, PVALEF, PWWP3B, QNG1, QTGAL, QTMAN, RAB5IF, RACK1, RADX, RAMAC, RBIS, REDIC1, RELCH, RESF1, RETREG1, RETREG2, RETREG3, REX1BD, RFLNB, RHEX, RIDA, RIGI, RIMOC1, RIOX1, RIOX2,
RIPOR1, RIPOR2, RIPOR3, RMC1, RMP64, RNF32-DT, RPP38-DT, RRM2, RTL10, RTL6, RTL8A, RTL8B, RTL8C, RUBCN, RUBCNL, RUMY1, RUSF1, S1PR3, SACK1A, SACK1B, SACK1D, SACK1E, SACK1G, SACK1H, SAMTOR,
SANBR, SAXO4, SAXO5, SAXO6, SELENOH, SELENOI, SGF29, SHISAL1, SHISAL2A, SHISAL2B, SHLD1, SHLD2, SHTN1, SINHCAF, SIRAL2, SLC33A2, SLC49A3, SLC49A4, SLC60A1, SLC60A2, SLC61A1, SLC66A1, SLC66A1LP, SLC66A2, SLC66A3,
SLC67A2, SLC71A1, SLC71A3P, SLC75A1, SLC9A3-OT1, SLEAR, SLF1, SLF2, SLIRP-OT1, SLX9, SMIM29, SMIM45, SNHG28, SNHG29, SNHG32, SNORC, SNU13, SOFU1, SPACA9, SPACDR, SPEN-AS1, SPINDOC, SPMAP1, SPMIP3, SPMIP4,
SPOUT1, SPRING1, STMP1, STN1, STPG4, STUM, SVBP, SYNE3, TAFA2, TAFA3, TAFA4, TAFA5, TAMALIN, TASOR2, TCIM, TEDC1, TEDC2, TEKTIP1, TENT2, TENT4A, TENT4B, TENT5A, TENT5B, TENT5C, TENT5D,
TESMIN, TEX44, TEX55, THAP12, TIMCC, TIMM29, TLCD3A, TLCD3B, TLE5, TLNRD1, TMEM121B, TMEM131L, TMEM132E-DT, TMEM250, TMEM266, TMEM267, TMEM268, TMEM272, TMEM273, TMEM277P, TMEM94, TMT1A, TMT1B, TNFRSF10A-DT, TOGARAM1,
TOGARAM2, TOP6BL, TRAPPC14, TRIR, TRMO, TSLIG3A, TSLIG3B, TSLIG3C, TSPOAP1, TWNK, UQCC4, UQCC6, USF3, UTP25, VCF1, VCF2, VEGFD, VIRMA, VMA22, VPS26C, VPS35L, VPS50, VSIR, WASHC2A, WASHC2C,
WASHC4, WASHC5, WDCP, WDR97, WHRN, XTBD1, YJU2, YWHAH-AS1, ZBED11, ZBED8L, ZFTA, ZFTRAF1, ZNF22-AS1, ZNF875, ZNG1A, ZNG1C, ZNG1E
